GO term: protein kinase activator activity
Species: Escherichia coli K-12
Database: Gene Ontology annotations
Description: Binds to and increases the activity of a protein kinase, an enzyme which phosphorylates a protein.
Identifier: GO:0030295
Parent terms: is a kinase activator activity; is a protein kinase regulator activity
Aspect: molecular function
Evidence codes: IBA biological aspect of ancestor; IDA direct assay

Genes annotated directly (3):
- glrK (histidine kinase GlrK): enables, IBA
- ptsN (phosphotransferase system enzyme IIA(Ntr)): enables, IDA PMID:19400808; IBA
- gatA (galactitol-specific PTS enzyme IIA component): enables, IBA
